# GO0046621 negative regulation of organ growth

Organism: Homo sapiens
Source: miEAA, miRWalk GO mature

microRNAs (51):
hsa-let-7c-5p hsa-let-7e-5p hsa-miR-100-5p hsa-miR-103a-3p hsa-mir-106a hsa-mir-106b hsa-miR-106b-5p hsa-miR-107 hsa-miR-124-3p hsa-miR-1270 hsa-miR-138-5p hsa-miR-141-3p hsa-miR-144-3p hsa-miR-17-5p hsa-miR-181b-5p hsa-miR-18a-3p hsa-miR-18a-5p hsa-miR-193a-3p hsa-miR-193b-3p hsa-miR-19a-3p hsa-miR-19b-3p hsa-miR-20a-5p hsa-miR-21-5p hsa-miR-214-3p hsa-miR-216a-5p
hsa-miR-217-5p hsa-miR-22-3p hsa-miR-221-3p hsa-miR-222-3p hsa-miR-23a-3p hsa-miR-23b-3p hsa-miR-26a-5p hsa-miR-299-3p hsa-miR-29a-3p hsa-miR-29b-3p hsa-miR-335-5p hsa-miR-373-3p hsa-miR-494-3p hsa-miR-506-3p hsa-miR-519a-3p hsa-miR-519c-3p hsa-miR-519d-3p hsa-miR-522-3p hsa-miR-559 hsa-miR-589-5p hsa-miR-620 hsa-miR-624-3p hsa-miR-7-5p hsa-miR-92a-3p hsa-miR-93-5p
hsa-miR-935
